Relations of Homo sapiens FASN in curated interaction databases, through Pathway Commons

FASN interacts with AAR2 (BioGRID) [PMID 28515276]; AARS1 (HPRD) [PMID 16263121]; ABCC1 (BioGRID) [PMID 26344197]; ACE2 (BioGRID) [PMID 36057605]; ACLY (BioGRID) [PMID 35831314]; ACP2 (BioGRID) [PMID 31536960]; ACSL1 (BioGRID) [PMID 33961781]; ACTC1 (BioGRID) [PMID 30890647]; ACTG1 (HPRD) [PMID 16263121]; ACTN1 (HPRD) [PMID 16263121]; ADIPOQ (IntAct/BioGRID) [PMID 32296183]; ADRM1 (BioGRID) [PMID 35831314]; AGR2 (BioGRID) [PMID 30575818, 31436131]; AHCY (IntAct/BioGRID) [PMID 28877994, 35831314]; AHSA1 (BioGRID) [PMID 26344197, 26693507]; AIMP1 (BioGRID) [PMID 35831314]; AIMP2 (BioGRID) [PMID 35546148]; AKT1 (IntAct/BioGRID) [PMID 25640309, 31980649]; AKT2 (BioGRID) [PMID 35831314]; ALDOA (HPRD) [PMID 16263121]; ANKRD55 (BioGRID) [PMID 31620119]; ANLN (BioGRID) [PMID 31586073]; ANO7 (BioGRID) [PMID 32176628]; AP2M1 (BioGRID) [PMID 19380743]; ARL6IP6 (BioGRID) [PMID 35271311].
FASN interacts with ARMH3 (BioGRID) [PMID 33961781]; ARRB1 (IntAct/BioGRID) [PMID 17620599]; ARRB2 (IntAct/BioGRID) [PMID 17620599]; ASNS (BioGRID) [PMID 26344197]; ASXL1 (BioGRID) [PMID 36180891]; ASXL2 (BioGRID) [PMID 36180891]; ASXL3 (BioGRID) [PMID 36180891]; ATF1 (BioGRID) [PMID 25192599]; ATG9B (BioGRID) [PMID 34131310]; ATP1A1 (BioGRID) [PMID 35681168]; ATXN3 (BioGRID) [PMID 30455355]; AURKB (BioGRID) [PMID 31586073]; BAP1 (BioGRID) [PMID 35446349]; BGLT3 (BioGRID) [PMID 32347575]; BIRC3 (BioGRID) [PMID 30948266]; BMI1 (IntAct) [PMID 34316702]; BRAF (BioGRID) [PMID 27684187]; BRCA1 (BioGRID) [PMID 26831064]; BRD4 (BioGRID) [PMID 31239290, 32416067]; BTF3 (BioGRID) [PMID 33644029]; CAD (DIP/BioGRID) [PMID 11805826, 28775317]; CALCOCO2 (BioGRID) [PMID 33545068]; CAP1 (BioGRID) [PMID 22863883]; CAPZB (BioGRID) [PMID 35271311]; CARM1 (BioGRID) [PMID 26344197, 35831314].
FASN interacts with CAV1 (BioGRID) [PMID 18635971]; CBLL1 (IntAct/BioGRID) [PMID 36266428]; CCDC8 (BioGRID) [PMID 24711643]; CCND1 (BioGRID) [PMID 21654808]; CCNF (BioGRID) [PMID 33729478, 36114006]; CCT6A (BioGRID) [PMID 26344197, 35831314]; CCT6B (BioGRID) [PMID 26344197]; CCT8 (BioGRID) [PMID 35831314]; CD274 (BioGRID) [PMID 36376293]; CDC34 (BioGRID) [PMID 29564676]; CDC5L (IntAct/BioGRID) [PMID 20467437]; CDH1 (BioGRID) [PMID 25468996]; CDK2 (BioGRID) [PMID 21319273]; CDS1 (BioGRID) [PMID 35271311]; CEP63 (IntAct) [PMID 35709258]; CFTR (IntAct/BioGRID) [PMID 26618866, 31324722, 36012204]; CHMP4B (BioGRID) [PMID 31586073]; CHMP4C (BioGRID) [PMID 31586073]; CIT (BioGRID) [PMID 31586073]; COLGALT1 (BioGRID) [PMID 35831314]; COP1 (BioGRID) [PMID 34231239]; COX15 (IntAct/BioGRID) [PMID 29128334]; CRY1 (BioGRID) [PMID 25756610]; CRY2 (BioGRID) [PMID 25756610]; CRYAA (BioGRID) [PMID 24453475].
FASN interacts with CSDE1 (BioGRID) [PMID 35831314]; CSK (IntAct/BioGRID) [PMID 31980649]; CTNNA1 (BioGRID) [PMID 35831314]; CTTN (IntAct) [PMID 28877994]; CUL2 (BioGRID) [PMID 35831314]; CUL3 (IntAct/BioGRID) [PMID 21145461, 35563538]; CUL7 (BioGRID) [PMID 24711643]; CYLD (BioGRID) [PMID 27591049, 31067453, 31762063]; CYP27A1 (BioGRID) [PMID 26344197]; CYTOR (BioGRID) [PMID 33282727]; DCAF15 (BioGRID) [PMID 31452512]; DCUN1D1 (IntAct/BioGRID) [PMID 21145461]; DDI2 (BioGRID) [PMID 27114451]; DDRGK1 (BioGRID) [PMID 32807901]; DDX39B (BioGRID) [PMID 27684187]; DHX15 (BioGRID) [PMID 35831314]; DLD (IntAct/BioGRID) [PMID 29128334]; DLST (IntAct/BioGRID) [PMID 29128334]; DNAJB11 (BioGRID) [PMID 35831314]; DNAJC7 (IntAct/BioGRID) [PMID 26496610]; DNM1L (IntAct/BioGRID) [PMID 29128334]; DOT1L (BioGRID) [PMID 35850772]; DPYSL2 (BioGRID) [PMID 35831314]; DSP (BioGRID) [PMID 35831314]; DUSP13A (BioGRID) [PMID 28675297].
FASN interacts with DUSP13B (BioGRID) [PMID 28675297]; DUSP23 (BioGRID) [PMID 28675297]; DUSP29 (BioGRID) [PMID 28675297]; DUSP3 (BioGRID) [PMID 28675297]; DUX4 (IntAct/BioGRID) [PMID 26816005]; DYNC1H1 (BioGRID) [PMID 35831314]; ECT2 (BioGRID) [PMID 31586073]; EED (BioGRID) [PMID 24457600]; EEF2 (HPRD) [PMID 16263121]; EFTUD2 (BioGRID) [PMID 28515276]; EGLN3 (BioGRID) [PMID 26972000]; EHMT2 (IntAct) [PMID 26028330]; EIF3H (HPRD) [PMID 16263121]; EIF3M (HPRD) [PMID 16263121]; EIF4A3 (BioGRID) [PMID 23084401]; EIF4B (BioGRID) [PMID 35831314]; EMC1 (BioGRID) [PMID 27342126]; EMD (BioGRID) [PMID 22939629]; EPRS1 (BioGRID) [PMID 35831314]; ESR1 (IntAct) [PMID 25604459]; ESR2 (BioGRID) [PMID 29509190]; EWSR1 (IntAct/BioGRID/HPRD) [PMID 16189514]; EZH2 (BioGRID) [PMID 36517590]; FBXL6 (BioGRID) [PMID 33568778]; FBXO6 (BioGRID) [PMID 22268729].
FASN interacts with FBXO7 (BioGRID) [PMID 27503909]; FBXW8 (BioGRID) [PMID 31343991]; FGD5 (BioGRID) [PMID 33762435]; FGF11 (BioGRID) [PMID 28027390]; FKBP5 (BioGRID) [PMID 35271311]; FLNA (BioGRID/HPRD) [PMID 16263121, 35831314]; FLNB (BioGRID) [PMID 35831314]; FLNC (BioGRID) [PMID 35831314]; FN1 (BioGRID) [PMID 19738201]; FOXI1 (IntAct/BioGRID) [PMID 25609649]; FOXI2 (IntAct/BioGRID) [PMID 25609649]; FOXL1 (IntAct/BioGRID) [PMID 25609649]; FUS (BioGRID) [PMID 25192599]; FZR1 (BioGRID) [PMID 33306668]; GABARAP (IntAct) [PMID 20562859]; GABARAPL1 (IntAct) [PMID 20562859]; GAPDH (HPRD) [PMID 16263121]; GARS1 (BioGRID) [PMID 35831314]; GBF1 (BioGRID) [PMID 31519766]; GFPT1 (BioGRID) [PMID 26344197]; GFPT2 (BioGRID) [PMID 26344197]; GLDC (BioGRID) [PMID 34244482]; GNAI2 (HPRD) [PMID 16263121]; GRN (IntAct) [PMID 26370502]; GRWD1 (BioGRID) [PMID 29991511].
FASN interacts with GSDME (BioGRID) [PMID 36411454]; GSK3B (BioGRID) [PMID 30711629]; GSTM3 (BioGRID) [PMID 35831314]; HAUS4 (BioGRID) [PMID 26186194]; HBQ1 (BioGRID) [PMID 33961781]; HDAC1 (BioGRID) [PMID 34709266]; HDAC5 (BioGRID) [PMID 21081666]; HDAC6 (BioGRID) [PMID 26643866, 35676659]; HDLBP (BioGRID) [PMID 36244648]; HEXIM1 (BioGRID) [PMID 29845934]; HIF1A (IntAct/BioGRID) [PMID 27320910, 28775317, 36604718]; HMGB3P1 (BioGRID) [PMID 33961781]; HMGN5 (BioGRID) [PMID 35271311]; HNRNPA3 (BioGRID) [PMID 35831314]; HNRNPDL (BioGRID) [PMID 35831314]; HSD17B10 (IntAct/BioGRID) [PMID 29128334]; HSD17B12 (BioGRID) [PMID 26344197]; HSD17B4 (BioGRID) [PMID 33961781]; HSP90AA1 (IntAct/BioGRID) [PMID 16263121, 21360678, 31273033, 31536960]; HSP90AB1 (IntAct/BioGRID/HPRD) [PMID 16263121]; HSPA1A (BioGRID/HPRD) [PMID 16263121, 32687490, 35831314]; HSPA1B (BioGRID/HPRD) [PMID 16263121, 32687490, 35831314]; HSPA5 (IntAct/BioGRID) [PMID 26496610, 35831314]; HSPA6 (BioGRID) [PMID 35831314]; HSPA7 (BioGRID) [PMID 32687490, 35831314].
FASN interacts with HSPA8 (BioGRID) [PMID 27684187, 32687490, 35831314]; HSPA9 (BioGRID) [PMID 35831314]; HSPBP1 (BioGRID) [PMID 26344197]; HSPH1 (HPRD) [PMID 16263121]; HTT (IntAct/BioGRID) [PMID 25959826, 32814053]; HUWE1 (BioGRID) [PMID 25147182]; IARS1 (BioGRID) [PMID 35831314]; IARS2 (HPRD) [PMID 16263121]; IGHG1 (IntAct) [PMID 15174051]; IKBKG (IntAct) [PMID 14743216]; ILK (IntAct/BioGRID) [PMID 23455922, 25852190]; IMPDH1 (BioGRID) [PMID 26186194]; INSIG1 (BioGRID) [PMID 32322062]; INSIG2 (BioGRID) [PMID 32322062]; IPO5 (BioGRID) [PMID 35831314]; IRF3 (IntAct/BioGRID) [PMID 25609649]; IRF7 (IntAct/BioGRID) [PMID 30833792]; ISG15 (BioGRID) [PMID 16009940, 33024031]; ITFG1 (BioGRID) [PMID 25437307]; JUN (IntAct) [PMID 25609649]; JUP (BioGRID) [PMID 27684187]; KANK2 (IntAct) [PMID 22371500]; KARS1 (BioGRID) [PMID 35831314]; KAT6A (BioGRID) [PMID 36180891]; KBTBD4 (BioGRID) [PMID 33417871].
FASN interacts with KCTD9 (BioGRID) [PMID 36055981]; KDM1A (BioGRID) [PMID 34709266]; KIAA1549 (BioGRID) [PMID 27684187]; KIF11 (IntAct/BioGRID) [PMID 26496610]; KIF14 (BioGRID) [PMID 31586073]; KIF20A (BioGRID) [PMID 31586073]; KIF23 (BioGRID) [PMID 31586073]; KIF3A (BioGRID) [PMID 26186194, 33961781]; KLC1 (BioGRID) [PMID 35831314]; KRT17 (BioGRID) [PMID 29859926]; LACC1 (IntAct) [PMID 27478939]; LARS1 (BioGRID) [PMID 35831314]; LDHA (HPRD) [PMID 16263121]; LGALS9 (BioGRID) [PMID 31995728]; LGR4 (BioGRID) [PMID 24639526]; LMBR1L (BioGRID) [PMID 31073040]; LMNA (BioGRID) [PMID 22412018]; LNPK (BioGRID) [PMID 27716508]; LNX1 (IntAct/BioGRID) [PMID 32296183]; LOXL2 (BioGRID) [PMID 31409639]; LRFN4 (IntAct) [PMID 22677168]; LRRC31 (BioGRID) [PMID 33005030]; LRRK2 (IntAct) [PMID 31046837]; MAGOH (BioGRID) [PMID 23084401]; MAP1B (BioGRID) [PMID 35777956].
FASN interacts with MAP1LC3A (IntAct) [PMID 20562859]; MAP1LC3B (IntAct/BioGRID) [PMID 20562859, 29149599, 33545068]; MAP3K1 (IntAct) [PMID 14743216]; MAP3K3 (IntAct) [PMID 14743216]; MAP4 (BioGRID) [PMID 35831314]; MAPK13 (IntAct) [PMID 19135240]; MAPK3 (BioGRID) [PMID 19847302]; MAPT (IntAct) [PMID 26269332, 35063084]; MARS1 (BioGRID) [PMID 35831314]; MAT2A (BioGRID) [PMID 35831314]; MAT2B (BioGRID) [PMID 35831314]; MBD5 (BioGRID) [PMID 36180891]; MBD6 (BioGRID) [PMID 36180891]; MCM2 (BioGRID) [PMID 25963833]; MDH1 (HPRD) [PMID 16263121]; METTL3 (IntAct/BioGRID) [PMID 29507755]; MLXIPL (BioGRID) [PMID 34461288]; MMGT1 (BioGRID) [PMID 27342126]; MOB3C (BioGRID) [PMID 37536630]; MTCH1 (BioGRID) [PMID 26344197]; MTDH (BioGRID) [PMID 22199357]; MTHFD1 (HPRD) [PMID 16263121]; MVD (BioGRID) [PMID 35271311]; MYC (BioGRID) [PMID 29467282, 36424410]; MYG1 (HPRD) [PMID 16263121].
FASN interacts with MYH9 (HPRD) [PMID 16263121]; NAA40 (BioGRID) [PMID 33916271]; NANS (HPRD) [PMID 16263121]; NAPA (IntAct) [PMID 28877994]; NAPG (IntAct) [PMID 28877994]; NBR1 (BioGRID) [PMID 33545068]; NCF1 (IntAct/BioGRID) [PMID 30833792]; NDN (BioGRID) [PMID 32529326]; NDRG1 (IntAct/BioGRID/HPRD) [PMID 17220478]; NEK7 (IntAct/BioGRID) [PMID 32707033]; NFKB2 (IntAct) [PMID 14743216]; NGB (BioGRID) [PMID 31405213]; NME1 (IntAct/BioGRID) [PMID 31980649]; NOS2 (BioGRID) [PMID 23438482]; NPM1 (BioGRID) [PMID 23402259]; NR2C2 (BioGRID) [PMID 30463901]; NSDHL (BioGRID) [PMID 35271311]; NTRK1 (BioGRID) [PMID 25921289]; NUDC (BioGRID) [PMID 35831314]; NUMA1 (HPRD) [PMID 16263121]; OBSL1 (BioGRID) [PMID 24711643]; OTUB1 (IntAct) [PMID 26752685]; PABPC1 (BioGRID) [PMID 35831314]; PAGE4 (BioGRID) [PMID 32698014]; PC (BioGRID) [PMID 26344197].
FASN interacts with PCBP1 (BioGRID) [PMID 35102251]; PCDH7 (BioGRID) [PMID 36762613]; PCK1 (BioGRID) [PMID 21726808]; PDHA1 (IntAct/BioGRID) [PMID 29128334]; PEBP1 (IntAct/BioGRID) [PMID 31980649]; PEF1 (BioGRID) [PMID 26344197, 27716508]; PER2 (BioGRID) [PMID 35122331]; PGK1 (HPRD) [PMID 16263121]; PGR (IntAct) [PMID 33846359]; PHB1 (BioGRID) [PMID 27025967]; PHGDH (IntAct) [PMID 28877994]; PHKG2 (IntAct/BioGRID) [PMID 23455922]; PHLPP1 (BioGRID) [PMID 33397691]; PIH1D1 (BioGRID) [PMID 28515276]; PIK3C2B (BioGRID) [PMID 26344197]; PINK1 (BioGRID) [PMID 31300519]; PKM (HPRD) [PMID 16263121]; PLEKHA4 (BioGRID) [PMID 31091453]; PLEKHA7 (IntAct) [PMID 28877994]; PLOD2 (BioGRID) [PMID 35831314]; PLS3 (BioGRID) [PMID 35831314]; POMK (IntAct/BioGRID) [PMID 32707033]; PPP2R1A (BioGRID) [PMID 35831314]; PPP6C (BioGRID) [PMID 27684187]; PPT1 (BioGRID) [PMID 26217791].
FASN interacts with PRC1 (BioGRID) [PMID 31586073]; PRKAR1A (BioGRID) [PMID 35831314]; PRKCZ (IntAct/BioGRID) [PMID 32707033]; PRKDC (HPRD) [PMID 16263121]; PRKN (IntAct/BioGRID) [PMID 25959826, 32929329, 35256949, 35509820]; PRMT1 (BioGRID) [PMID 34728620]; PRPF19 (BioGRID) [PMID 35831314]; PRPF8 (BioGRID) [PMID 28515276]; PRR12 (IntAct/BioGRID) [PMID 21988832]; PSAT1 (HPRD) [PMID 16263121]; PSMA4 (BioGRID) [PMID 35831314]; PSMB5 (HPRD) [PMID 16263121]; PSMC3 (BioGRID) [PMID 35831314]; PSMD10 (BioGRID) [PMID 35831314]; PSMD13 (BioGRID) [PMID 35831314]; PSMD3 (BioGRID) [PMID 35831314]; PSMD6 (BioGRID) [PMID 35831314]; PSME1 (BioGRID) [PMID 35831314]; PTEN (BioGRID) [PMID 26561776]; PTGR2 (IntAct/BioGRID) [PMID 26186194, 28514442, 33961781]; PTPN1 (BioGRID) [PMID 35831314]; PTPN11 (BioGRID) [PMID 23269672]; QARS1 (BioGRID) [PMID 35831314]; RAB1A (BioGRID) [PMID 35831314]; RAC1 (IntAct/BioGRID) [PMID 31980649].
FASN interacts with RAD21 (BioGRID) [PMID 22145905]; RAF1 (IntAct/BioGRID) [PMID 36244648, 37045861]; RARA (BioGRID) [PMID 23402259]; RARS1 (BioGRID) [PMID 35831314]; RASA1 (IntAct/BioGRID) [PMID 31980649]; RBM39 (BioGRID) [PMID 28302793]; RBM45 (IntAct/BioGRID) [PMID 26979993]; RCOR1 (BioGRID) [PMID 34709266]; RECQL4 (BioGRID) [PMID 29229926]; RIN3 (IntAct/BioGRID) [PMID 32552912]; RIOK1 (BioGRID) [PMID 21081503]; RMND5A (BioGRID) [PMID 29911972]; RNF113A (BioGRID) [PMID 35819319]; RNF4 (BioGRID) [PMID 29180619]; RNF40 (BioGRID) [PMID 35831314]; RPF1 (BioGRID) [PMID 34133714]; RPL5 (HPRD) [PMID 16263121]; RPL7 (HPRD) [PMID 16263121]; RPLP0 (HPRD) [PMID 16263121]; RPN1 (IntAct) [PMID 28877994]; RPRD1B (IntAct) [PMID 28877994]; RPS3A (HPRD) [PMID 16263121]; RPS4X (HPRD) [PMID 16263121]; RPS6 (HPRD) [PMID 16263121]; RPSA (IntAct/HPRD) [PMID 16263121, 28877994].
FASN interacts with RRBP1 (IntAct) [PMID 28877994]; RRP1B (IntAct) [PMID 20926688]; RSPRY1 (IntAct) [PMID 28877994]; RUFY1 (BioGRID) [PMID 36282215]; RYBP (IntAct) [PMID 34316702]; S100A2 (BioGRID) [PMID 35831314]; SAFB (IntAct) [PMID 28877994]; SAR1B (BioGRID) [PMID 35271311]; SCPEP1 (BioGRID) [PMID 35831314]; SDC4 (IntAct) [PMID 28877994]; SDHA (IntAct/BioGRID) [PMID 29128334]; SEC13 (IntAct) [PMID 28877994]; SEC23A (IntAct) [PMID 28877994]; SEC23B (IntAct) [PMID 28877994]; SEC24C (IntAct) [PMID 28877994]; SEH1L (IntAct) [PMID 28877994]; SEMA7A (IntAct) [PMID 28877994]; SEPHS1 (IntAct) [PMID 28877994]; SEPTIN2 (IntAct) [PMID 28877994]; SEPTIN7 (IntAct) [PMID 28877994]; SERF2 (HPRD) [PMID 16263121]; SERPINH1 (IntAct) [PMID 28877994]; SET (IntAct) [PMID 28877994]; SETD1A (IntAct) [PMID 28877994]; SF1 (IntAct) [PMID 28877994].
FASN interacts with SF3A2 (BioGRID) [PMID 35271311]; SFPQ (IntAct) [PMID 28877994]; SGF29 (IntAct) [PMID 28877994]; SGTA (IntAct) [PMID 28877994]; SH3GL1 (IntAct) [PMID 28877994]; SH3KBP1 (IntAct) [PMID 28877994]; SHC1 (BioGRID) [PMID 19380743]; SHKBP1 (IntAct) [PMID 28877994]; SHTN1 (BioGRID) [PMID 22863883]; SIPA1L3 (IntAct) [PMID 28877994]; SIRT1 (BioGRID) [PMID 22863883]; SIRT7 (BioGRID) [PMID 22586326]; SLBP (IntAct) [PMID 28877994]; SLC27A2 (BioGRID) [PMID 33961781]; SMN1 (IntAct) [PMID 28877994]; SMN2 (IntAct) [PMID 28877994]; SMS (BioGRID) [PMID 35831314]; SMTN (IntAct) [PMID 28877994]; SMURF1 (BioGRID) [PMID 23184937]; SNAI1 (BioGRID) [PMID 29331416]; SNCA (IntAct/BioGRID) [PMID 31980649]; SNRNP70 (IntAct) [PMID 28877994]; SNRPB (BioGRID) [PMID 35831314]; SNW1 (IntAct/BioGRID) [PMID 20467437, 28877994]; SNX8 (BioGRID) [PMID 34231239].
FASN interacts with SNX9 (IntAct) [PMID 28877994]; SORBS1 (IntAct) [PMID 28877994]; SORBS2 (IntAct) [PMID 28877994]; SPDL1 (BioGRID) [PMID 30258100]; SPINT1 (IntAct) [PMID 28877994]; SPOP (BioGRID) [PMID 30955223]; SPRTN (BioGRID) [PMID 33567341]; SPTAN1 (IntAct/HPRD) [PMID 16263121, 28877994]; SPTBN1 (IntAct) [PMID 28877994]; SQSTM1 (IntAct/BioGRID) [PMID 28877994, 33545068]; SRC (IntAct) [PMID 28877994]; SRRM2 (IntAct) [PMID 28877994]; SRRT (IntAct) [PMID 28877994]; SRSF10 (BioGRID) [PMID 34316707]; SSB (BioGRID) [PMID 35831314]; SSR1 (IntAct) [PMID 28877994]; STAG2 (BioGRID) [PMID 31010829]; STAU1 (BioGRID) [PMID 23125841]; STIP1 (BioGRID) [PMID 33239621]; STOML2 (IntAct) [PMID 28877994]; STON2 (IntAct) [PMID 28877994]; SUMO2 (BioGRID) [PMID 32786267]; TARBP1 (BioGRID) [PMID 26344197]; TAX1BP1 (BioGRID) [PMID 33545068]; TCP1 (HPRD) [PMID 16263121].
FASN interacts with TEAD3 (IntAct/BioGRID) [PMID 24366813]; TFCP2 (BioGRID) [PMID 31501420]; TIPARP (BioGRID) [PMID 35439318]; TMPO (BioGRID) [PMID 28902428]; TNIP2 (BioGRID) [PMID 27609421]; TOP3B (BioGRID) [PMID 35748872]; TP53 (BioGRID) [PMID 32807901]; TP53BP1 (BioGRID) [PMID 22990118]; TP63 (IntAct) [PMID 20085233]; TPM3 (BioGRID/HPRD) [PMID 16263121, 22863883]; TPM4 (BioGRID) [PMID 22863883]; TRAPPC1 (DIP) [PMID 11805826]; TRAPPC10 (DIP) [PMID 11805826]; TRAPPC11 (DIP) [PMID 11805826]; TRAPPC12 (DIP) [PMID 11805826]; TRAPPC13 (DIP) [PMID 11805826]; TRAPPC2 (DIP) [PMID 11805826]; TRAPPC2B (DIP) [PMID 11805826]; TRAPPC3 (DIP) [PMID 11805826]; TRAPPC4 (DIP) [PMID 11805826]; TRAPPC6A (DIP) [PMID 11805826]; TRAPPC8 (DIP) [PMID 11805826]; TRIM21 (BioGRID) [PMID 34231239]; TRIM28 (BioGRID) [PMID 29955894, 34231239]; TRIM33 (BioGRID) [PMID 36261009].
FASN interacts with TRIM67 (BioGRID) [PMID 36215168]; TSG101 (BioGRID) [PMID 19542561]; TUBA1A (IntAct) [PMID 27291054]; TUBB3 (IntAct) [PMID 27291054]; UBA1 (HPRD) [PMID 16263121]; UBA5 (BioGRID) [PMID 33961781]; UBC (BioGRID) [PMID 27182664]; UBE2M (BioGRID) [PMID 28581483]; UCHL3 (BioGRID) [PMID 30559450]; UFL1 (BioGRID) [PMID 32807901]; USP10 (BioGRID) [PMID 32382008]; USP11 (BioGRID) [PMID 32703400]; USP13 (BioGRID) [PMID 35898882]; USP14 (BioGRID) [PMID 30425250]; USP18 (BioGRID) [PMID 29285303]; USP2 (BioGRID) [PMID 15050917, 22370483]; USP22 (IntAct/BioGRID) [PMID 28514442, 33961781, 36333288]; USP38 (BioGRID) [PMID 35812059]; VCAM1 (IntAct/BioGRID) [PMID 19738201, 22623428]; VHL (BioGRID) [PMID 28775317]; VIRMA (BioGRID) [PMID 29507755]; WDR5 (BioGRID) [PMID 33022573]; WWP2 (BioGRID) [PMID 31048545]; XPO1 (HPRD) [PMID 16263121]; YAP1 (IntAct/BioGRID) [PMID 24366813, 31501420].
FASN interacts with YWHAQ (BioGRID) [PMID 15161933]; YWHAZ (IntAct) [PMID 15161933]; ZBTB7A (BioGRID) [PMID 26446488]; ZDHHC5 (IntAct) [PMID 31402609]; ZNF598 (BioGRID) [PMID 28685749]; ZNF746 (BioGRID) [PMID 25315684]; ZRANB1 (BioGRID) [PMID 35944360]; ZUP1 (BioGRID) [PMID 29563501].